lipoxin biosynthetic process
Gallus gallus, Gene Ontology annotations

The chemical reactions and pathways resulting in the formation of a lipoxin. A lipoxin is a non-classic eicosanoid and signaling molecule that has four conjugated double bonds and is derived from arachidonic acid.

Identifier: GO:2001301
Synonyms: lipoxin anabolism; lipoxin biosynthesis; lipoxin formation; lipoxin synthesis
Parent terms: is a fatty acid derivative biosynthetic process
Aspect: biological process
Evidence codes: IEA electronic annotation

Genes annotated directly (1):
- ALOX5 (arachidonate 5-lipoxygenase): involved in, IEA
